microRNA set: Golgi to endosome transport
Species: Homo sapiens
Database: miEAA, miRPathDB GO Biological process mature

microRNAs (1):
hsa-miR-21-5p
